# Mitochondrial oxphos complex variants (OXPHOS-V)

Organism: Drosophila melanogaster
Source: FlyBase gene groups

Mitochondrial complex i (MCI-U) (44):
CG40472, mt:ND1, mt:ND2, mt:ND3, mt:ND4, mt:ND4L, mt:ND5, mt:ND6, ND-13A, ND-13B, ND-15, ND-18, ND-19, ND-20, ND-23, ND-24, ND-30, ND-39, ND-42, ND-49, ND-51, ND-75, ND-ACP, ND-AGGG, ND-ASHI,
ND-B12, ND-B14, ND-B14.5A, ND-B14.5B, ND-B14.7, ND-B15, ND-B16.6, ND-B17, ND-B17.2, ND-B18, ND-B22, ND-B8, ND-MNLL, ND-MWFE, ND-PDSW, ND-SGDH, NdufA3, NdufV3, NP15.6

Mitochondrial complex iii - testis-specific variant (MCIII-T) (10):
- Cyt-c1L (Cytochrome c1-like)
- mt:Cyt-b (mitochondrial Cytochrome b)
- ox (oxen)
- RFeSP (Rieske iron-sulfur protein)
- UQCR-11L (Ubiquinol-cytochrome c reductase 11 kDa subunit-like)
- UQCR-14L (Ubiquinol-cytochrome c reductase 14 kDa subunit-like)
- UQCR-6.4L (Ubiquinol-cytochrome c reductase 6.4 kDa subunit-like)
- UQCR-C1 (Ubiquinol-cytochrome c reductase core protein 1)
- UQCR-C2 (Ubiquinol-cytochrome c reductase core protein 2)
- UQCR-Q (Ubiquinol-cytochrome c reductase ubiquinone-binding protein)

Mitochondrial complex iii (MCIII-U) (10):
- Cyt-c1 (Cytochrome c1)
- mt:Cyt-b (mitochondrial Cytochrome b)
- ox (oxen)
- RFeSP (Rieske iron-sulfur protein)
- UQCR-11 (Ubiquinol-cytochrome c reductase 11 kDa subunit)
- UQCR-14 (Ubiquinol-cytochrome c reductase 14 kDa subunit)
- UQCR-6.4 (Ubiquinol-cytochrome c reductase 6.4 kDa subunit)
- UQCR-C1 (Ubiquinol-cytochrome c reductase core protein 1)
- UQCR-C2 (Ubiquinol-cytochrome c reductase core protein 2)
- UQCR-Q (Ubiquinol-cytochrome c reductase ubiquinone-binding protein)

Mitochondrial complex v (MCV-U) (16):
ATPsynB, ATPsynbeta, ATPsynC, ATPsynCF6, ATPsynD, ATPsyndelta, ATPsynE, ATPsynF, ATPsynG, ATPsyngamma, ATPsynO, blw, mt:ATPase6, mt:ATPase8, Neb-cGP, sun

Mitochondrial complex i - testis-specific variant (MCI-T) (45):
ND-B14, ND-30, ND-49L, mt:ND5, ND-19, ND-ASHI, mt:ND6, ND-39, ND-ACP, ND-23, ND-51L2, mt:ND4L, ND-24L, ND-B14.7, ND-AGGG, ND-B14.5B, ND-B17.2, ND-MWFE, ND-B15, ND-51L1, ND-15, ND-42, ND-18, NP15.6, ND-B18,
mt:ND1, ND-B8, ND-SGDH, ND-B16.6, ND-MNLL, ND-75, ND-20L, ND-PDSW, ND-B17, mt:ND4, NdufV3, ND-B14.5AL, ND-B22, mt:ND2, ND-B12, ND-13B, ND-13A, CG40472, NdufA3, mt:ND3

Mitochondrial complex ii (succinate dehydrogenase) - testis-specific variant (MCII-T) (4):
SdhAL, SdhBL, SdhCL, SdhD

Mitochondrial complex iv (MCIV-U) (15):
COX4 COX5A COX5B COX6B COX7A COX7AL2 COX7B COX7C COX8 cype levy mt:CoI mt:CoII mt:CoIII ND-MLRQ

Mitochondrial complex iv - testis-specific variant (MCIV-T) (15):
COX7AL COX5A mt:CoII mt:CoIII COX8 COX4L COX7CL COX6AL COX6B COX6AL2 COX7B mt:CoI COX5BL COX6CL ND-MLRQ

Mitochondrial complex v - testis-specific variant (MCV-T) (17):
ATPsynbetaL, ATPsynC, ATPsynCF6L, ATPsyndelta, ATPsynE, ATPsynepsilonL, ATPsynF, ATPsyngamma, ATPsynGL, ATPsynO, blw, CG15458, CG15459, CG17300, knon, mt:ATPase6, mt:ATPase8

Mitochondrial complex ii (succinate dehydrogenase) (MCII-U) (4):
SdhB, SdhC, SdhD, SdhA

Identifier: FBgg0001841
Parent terms: subgroup of Oxidative phosphorylation groups (OXPHOS-CG)
Child terms with annotated genes: Mitochondrial complex i (MCI-U) (44); Mitochondrial complex iii - testis-specific variant (MCIII-T) (10); Mitochondrial complex iii (MCIII-U) (10); Mitochondrial complex v (MCV-U) (16); Mitochondrial complex i - testis-specific variant (MCI-T) (45); Mitochondrial complex ii (succinate dehydrogenase) - testis-specific variant (MCII-T) (4); Mitochondrial complex iv (MCIV-U) (15); Mitochondrial complex iv - testis-specific variant (MCIV-T) (15); Mitochondrial complex v - testis-specific variant (MCV-T) (17); Mitochondrial complex ii (succinate dehydrogenase) (MCII-U) (4)
